basal part of cell
Homo sapiens, Harmonizome dataset COMPARTMENTS Curated Protein Localization Evidence Scores

The region of a cell situated near the base. For example, in a polarized epithelial cell, the basal surface rests on the basal lamina that separates the epithelium from other tissue. (Gene Ontology, GO_0045178)

Set type: cellular component
Association: protein-cellular component associations by integrating evidence from manual literature curation
Measurement: association by literature curation

Genes (39):
- AQP1 (aquaporin 1 (Colton blood group))
- DST (dystonin)
- MUC20 (mucin 20, cell surface associated)
- ERBIN (erbb2 interacting protein)
- MET (MET proto-oncogene, receptor tyrosine kinase)
- C5AR2 (complement C5a receptor 2)
- CLCA2 (chloride channel accessory 2)
- LDLRAP1 (low density lipoprotein receptor adaptor protein 1)
- MYO1C (myosin IC)
- TEK (TEK receptor tyrosine kinase)
- TF (transferrin)
- KCNQ4 (potassium voltage-gated channel subfamily Q member 4)
- SLC11A2 (solute carrier family 11 member 2)
- HFE (homeostatic iron regulator)
- OSCP1 (organic solute carrier partner 1)
- PKD2 (polycystin 2, transient receptor potential cation channel)
- DOCK7 (dedicator of cytokinesis 7)
- CD34 (CD34 molecule)
- SHROOM4 (shroom family member 4)
- TACSTD2 (tumor associated calcium signal transducer 2)
- BMPR2 (bone morphogenetic protein receptor type 2)
- FAP (fibroblast activation protein alpha)
- CLDN4 (claudin 4)
- SLC23A1 (solute carrier family 23 member 1)
- HOMER3 (homer scaffold protein 3)
- MYO1A (myosin IA)
- ITGA1 (integrin subunit alpha 1)
- ITGA2 (integrin subunit alpha 2)
- ITGA6 (integrin subunit alpha 6)
- ADCY10 (adenylate cyclase 10)
- MARK2 (microtubule affinity regulating kinase 2)
- SLC23A2 (solute carrier family 23 member 2)
- ITGB4 (integrin subunit beta 4)
- P2RY12 (purinergic receptor P2Y12)
- AQP5 (aquaporin 5)
- SLC27A5 (solute carrier family 27 member 5)
- ITGA9 (integrin subunit alpha 9)
- PRCP (prolylcarboxypeptidase)
- CLDN11 (claudin 11)
